Organism: Mus musculus
Source: miEAA, miRTarBase mature

microRNAs (1):
- mmu-miR-541-5p

microRNA set: Ina
